co2
Homo sapiens, Harmonizome dataset GeneRIF Biological Term Annotations

Set type: biological term
Association: gene-biological term associations from literature-supported statements describing functions of genes
Measurement: association by literature curation

Genes (32):
ADCY7 AQP1 AQP5 ARG1 AS3MT BIRC5 CA2 CA4 CA9 CASP3 CD44 CHUK EGFR ERBB2 GJB2 HIF1A HPX ICAM1 LDHA NFKB1 PHYHD1 PRNP RHAG RHBG RHCG
SERPINE1 SLC11A2 SLC26A9 SLC4A4 SLC6A4 TLR4 YY1
